Organism: Homo sapiens
Source: Harmonizome dataset GO Biological Process Annotations 2015
Set type: biological process

Genes (7):
SETD2 SMAD2 EPB41L5 TCF7L1 TBX3 SMAD3 NCKAP1

Gene set: mesoderm morphogenesis
The process in which the anatomical structures of the mesoderm are generated and organized. (Gene Ontology, GO_0048332)
Link: http://amigo.geneontology.org/amigo/term/GO:0048332
